Organism: Gallus gallus
Source: Gene Ontology annotations
Aspect: biological process
Evidence codes: IEA electronic annotation

Genes annotated directly (2):
- DLL1 (delta like canonical Notch ligand 1): involved in, IEA
- KIF14 (kinesin family member 14): involved in, IEA

GO term: cerebellar Purkinje cell layer structural organization
The process that contributes to the act of creating the structural organization of the cerebellar Purkinje cell layer. This process pertains to the physical shaping of a rudimentary structure. The Purkinje cell layer lies just underneath the molecular layer of the cerebellar cortex. It contains the neuronal cell bodies of the Purkinje cells that are arranged side by side in a single layer. Candelabrum interneurons are vertically oriented between the Purkinje cells. Purkinje neurons are inhibitory and provide the output of the cerebellar cortex through axons that project into the white matter. Extensive dendritic trees from the Purkinje cells extend upward in a single plane into the molecular layer where they synapse with parallel fibers of granule cells.
Identifier: GO:0021693
Synonyms: cerebellar Purkinje cell layer structural organisation
Parent terms: is a anatomical structure arrangement; part of cerebellar Purkinje cell layer morphogenesis; part of cerebellar cortex structural organization
